# Lentigo

Organism: Homo sapiens
Source: Rat Genome Database disease ontology annotations
Evidence codes: IEP expression pattern

Small circumscribed melanoses resembling, but differing histologically from, freckles. The concept includes senile lentigo ('liver spots') and nevoid lentigo (nevus spilus, lentigo simplex) and may also occur in association with multiple congenital defects or congenital syndromes (e.g., Peutz-Jeghers syndrome).

Genes annotated directly (1):
- HGF (hepatocyte growth factor): IEP PMID:20662835

Further genes annotated to more specific terms (8):
BRAF, DEFA5, EPHA2, MAP2K2, PTEN, PTPN11, RAF1, STK11

Identifier: DOID:9000319
Synonyms: Lentigines; Lentiginoses; Lentiginosis; Lentigos
Parent terms: is a Melanosis
Child terms with annotated genes: Noonan syndrome with multiple lentigines (6); Peutz-Jeghers syndrome (2)
